Organism: Bos taurus
Source: Gene Ontology annotations
Aspect: cellular component
Evidence codes: IBA biological aspect of ancestor; IEA electronic annotation; ISS sequence or structural similarity

Genes annotated directly (16):
- CEP57 (centrosomal protein 57): located in, IEA; ISS PMID:12717444 | is active in, IBA
- TRIM69 (tripartite motif containing 69): is active in, IEA | located in, IEA
- KIF2A (kinesin family member 2A): located in, IEA | is active in, IBA
- ABRAXAS2 (abraxas 2, BRISC complex subunit): colocalizes with, ISS; IEA
- ERCC6L2 (ERCC excision repair 6 like 2): located in, IEA | colocalizes with, IEA
- ZNF365 (zinc finger protein 365): part of, IEA
- KIZ (kizuna centrosomal protein): is active in, IBA | located in, IEA; ISS
- ATP6V0D1 (ATPase H+ transporting V0 subunit d1): colocalizes with, IEA; ISS
- ORC2 (origin recognition complex subunit 2): part of, IEA
- ATP6V1D (ATPase H+ transporting V1 subunit D): colocalizes with, IEA; ISS | located in, IEA
- DCAF1 (DDB1 and CUL4 associated factor 1): is active in, IEA | located in, IEA
- NDC80 (NDC80 kinetochore complex component): is active in, IEA | located in, IEA
- YPEL5 (yippee like 5): colocalizes with, ISS | located in, IEA
- PPP2R3C (protein phosphatase 2 regulatory subunit B''gamma): located in, IEA | is active in, IBA
- ITSN2 (intersectin 2): part of, IEA
- SNX10 (sorting nexin 10): colocalizes with, ISS | located in, IEA

Genes annotated directly: located in, IEA (293):
A0A3Q1LRT3, A0AAA9T5B5, A0ABI0NU26, ACTR1B, AHI1, AJUBA, AKAP9, ALPK1, ARL2BP, ATF4, ATF5, ATM, AXIN2, B9D1, BBS1, BICD1, BICD2, BIRC6, BIRC7, BRCA2, BRSK2, C2CD3, CALM2, CAMK2B, CBY1,
CC2D1A, CCDC124, CCDC13, CCDC141, CCDC146, CCDC61, CCDC81, CCDC85B, CCDC88A, CCDC92, CCNB2, CCT4, CCT5, CCT8, CDC14A, CDC16, CDC20, CDC25B, CDC42, CDK2, CDK5RAP3, CDKL5, CENATAC, CEP162, CEP164,
CEP170, CEP250, CEP295, CEP350, CEP41, CEP55, CEP57L1, CEP68, CEP70, CEP72, CEP78, CEP83, CEP85, CEP89, CEP95, CEP97, CETN3, CFAP58, CHD3, CHD4, CHEK1, CIB2, CIB3, CKAP5, CLASP1,
CLASP2, CLIC4, CLIC5, CLIC6, CNTLN, CNTRL, CRMP1, CSNK1A1, CSNK1D, CTDP1, CUL3, CUL7, DCAF12, DCLRE1B, DCTN3, DCTN4, DCTN6, DDX11, DHX9, DTL, DYNC1H1, DYNC1I2, DYNC1LI1, DYNC1LI2, DYNC2I2,
DYNLL1, DYNLL2, ECPAS, EFHC1, ERC1, F1MDL7, FAM110A, FAM110B, FAM161A, FBF1, FBXL13, FBXL7, FEZ1, FIGN, FLII, FSD1, GEN1, GIT1, GLI2, GNAI2, GSK3B, HAUS1, HAUS3, HAUS4, HAUS6,
HAUS7, HDAC6, HMMR, HOOK2, IFT140, IFT46, IFT52, IFT54, IFT56, IFT74, IFT80, IFT81, IFT88, IST1, JTB, KAT2A, KAT2B, KATNA1, KATNAL1, KATNB1, KIAA0586, KIAA0753, KIAA1217, KIF13A, KIF15,
KIF20B, KIF3B, KIFAP3, KIFC1, KIFC3, KLHL21, KLHL22, KMT2E, LATS1, LATS2, LOC100297905, LOC101905399, LOC112446636, LRWD1, LUZP1, LZTS2, MAD1L1, MAP1S, MAP2K1, MAP7D2, MAPK1, MAPRE1, MARCKS, MARK4, MCPH1,
MIB1, MKKS, MKS1, MLLT11, MPHOSPH9, MVB12A, MYO18B, NCKAP5L, NDE1, NDRG1, NEIL1, NEK7, NEK8, NEUROD4, NFS1, NIN, NPHP4, NR3C1, NSFL1C, NUBP2, NUDT21, NUP62, NUP93, OBSL1, ODF1,
PAFAH1B1, PAK1, PCLAF, PCNA, PCNT, PDCD6IP, PKHD1, PLEKHA7, POC1A, POC1B, POC5, PPP1R12A, PPP1R42, PPP2R5A, PPP4C, PPP4R3B, PRKACA, PRKAR1A, PRKAR2A, PRKAR2B, PROCR, PSEN2, PSKH1, RAB11FIP3, RAB34,
RABEP2, RABGAP1, RABL3, RAD18, RAD51, RASSF1, RASSF7, RGS14, RPGR, RPGRIP1L, RPS7, RRP7, RTRAF, RTTN, SASS6, SCLT1, SCYL1, SDCCAG8, SEH1L, SEPTIN1, SIRT2, SKA2, SLF1, SLMAP, SNCG,
SPAST, SPATC1L, SPDL1, SSX2IP, STIL, STOX1, TAPT1, TBCCD1, TCHP, TCP1, TEDC1, TEDC2, TENT5C, TESK1, TMUB1, TOPBP1, TP63, TP73, TPGS1, TRAF5, TTC23L, TTC28, TTLL5, TUBE1, TUBGCP2,
TUBGCP3, TUBGCP4, TUBGCP5, TUBGCP6, TWSG1, TXNDC9, UBXN2B, UBXN6, USP50, UXT, VPS4A, VPS4B, WDR35, WDR62, WRAP73, WRN, XRCC2, ZFYVE19

Genes annotated directly: is active in, IBA (20):
- CEP85L (centrosomal protein 85 like)
- E1BCL3
- PDE4DIP (phosphodiesterase 4D interacting protein)
- AURKB (aurora kinase B)
- CKAP2L (cytoskeleton associated protein 2 like)
- CCDC28B (coiled-coil domain containing 28B)
- SAC3D1 (SAC3 domain containing 1)
- CPAP
- CCDC116 (coiled-coil domain containing 116)
- DYNLRB2 (dynein light chain roadblock-type 2)
- CDC14B (cell division cycle 14B)
- CALM (calmodulin-like)
- CEP152 (centrosomal protein 152)
- GPATCH11 (G-patch domain containing 11)
- SPICE1 (spindle and centriole associated protein 1)
- DYNLRB1 (dynein light chain roadblock-type 1)
- HOOK1 (hook microtubule tethering protein 1)
- A0A3Q1MR28
- HOOK3 (hook microtubule tethering protein 3)
- PLK5 (polo like kinase 5 (inactive))

Genes annotated directly: is active in, IBA | located in, IEA (36):
AKNA, ALMS1, ALS2, ARHGEF10, C26H10orf90, CCDC15, CCDC38, CCDC77, CCDC88B, CCP110, CEP126, CEP135, CEP19, CEP43, CEP63, CETN1, CNTROB, CROCC, CSPP1, DCTN2, ESPL1, IFT20, KIF2B, LRRC45, LRRCC1,
MAP3K11, MZT1, NDEL1, NEDD1, NEK2, NPM1, ROCK2, SPATC1, SPMIP4, TTC12, TUBG2

Genes annotated directly: colocalizes with, IEA | located in, IEA (6):
DYNC2I1, NEK6, PCM1, PHF1, RBBP6, TRIP4

Genes annotated directly: located in, IEA; ISS (8):
BBS4 CEP290 GNAI1 HASPIN LIMK2 PPP1R35 RILPL1 RILPL2

Genes annotated directly: located in, IEA; ISS | is active in, IBA (5):
- CFAP96 (cilia and flagella associated protein 96)
- ODF2 (outer dense fiber of sperm tails 2)
- ODF2L (outer dense fiber of sperm tails 2 like)
- TUBG1 (tubulin gamma 1)
- UNC119 (unc-119 lipid binding chaperone)

Genes annotated directly: colocalizes with, IEA (5):
- CAMSAP2 (calmodulin regulated spectrin associated protein family member 2)
- CEP131 (centrosomal protein 131)
- CIRSR (corepressor of RBPJ and splicing regulator)
- MTUS2 (microtubule associated scaffold protein 2)
- NEK9 (NIMA related kinase 9)

Genes annotated directly: is active in, IBA | located in, ISS; IEA (11):
- AURKA (aurora kinase A)
- CEP120 (centrosomal protein 120)
- CEP44 (centrosomal protein 44)
- CETN2 (centrin 2)
- ENTR1 (endosome associated trafficking regulator 1)
- HEPACAM2 (HEPACAM family member 2)
- MAP10 (microtubule associated protein 10)
- MZT2B (mitotic spindle organizing protein 2B)
- NME7 (NME/NM23 family member 7)
- PLK1 (polo like kinase 1)
- SSNA1 (SS nuclear autoantigen 1)

Genes annotated directly: is active in, IEA (4):
- DTX4 (deltex E3 ubiquitin ligase 4)
- FBXO41 (F-box protein 41)
- MARCHF7 (membrane associated ring-CH-type finger 7)
- TRIM32 (tripartite motif containing 32)

Genes annotated directly: located in, ISS; IEA (29):
- ARL2 (ADP ribosylation factor like GTPase 2)
- ARL3 (ADP ribosylation factor like GTPase 3)
- AUNIP (aurora kinase A and ninein interacting protein)
- CCDC22 (coiled-coil domain containing 22)
- CCDC42 (coiled-coil domain containing 42)
- CCNB1 (cyclin B1)
- CDK1 (cyclin dependent kinase 1)
- CIB1 (calcium and integrin binding 1)
- CTNNB1 (catenin beta 1)
- CYLD (CYLD lysine 63 deubiquitinase)
- DNM2 (dynamin 2)
- DYNC2LI1 (dynein cytoplasmic 2 light intermediate chain 1)
- EEF1AKMT3 (EEF1A lysine methyltransferase 3)
- ENKD1 (enkurin domain containing 1)
- FLCN (folliculin)
- HSF1 (heat shock transcription factor 1)
- HSPA1A (heat shock protein family A (Hsp70) member 1A)
- ILK (integrin linked kinase)
- MASTL (microtubule associated serine/threonine kinase like)
- PLK4 (polo like kinase 4)
- RITA1 (RBPJ interacting and tubulin associated 1)
- SKA1 (spindle and kinetochore associated complex subunit 1)
- SKA3 (spindle and kinetochore associated complex subunit 3)
- TBC1D31 (TBC1 domain family member 31)
- TBCD (tubulin folding cofactor D)
- TP53 (tumor protein p53)
- USP20 (ubiquitin specific peptidase 20)
- USP33 (ubiquitin specific peptidase 33)
- ZFYVE26 (zinc finger FYVE-type containing 26)

Genes annotated directly: located in, ISS (4):
RAD51D RAB8A BCCIP B9D2

Further genes annotated to more specific terms (36):
- WDR90 (WD repeat domain 90)
- CCDC18 (coiled-coil domain containing 18)
- TLN1 (talin 1)
- LCK (LCK proto-oncogene, Src family tyrosine kinase)
- MISP (mitotic spindle positioning)
- ZMYND10 (zinc finger MYND-type containing 10)
- SAXO6 (stabilizer of axonemal microtubules 6)
- KRT18 (keratin 18)
- TRAPPC14 (trafficking protein particle complex subunit 14)
- CFAP263 (cilia and flagella associated protein 263)
- LRRC49 (leucine rich repeat containing 49)
- PIK3R5 (phosphoinositide-3-kinase regulatory subunit 5)
- CCDC112 (coiled-coil domain containing 112)
- PAX2 (paired box 2)
- FLOT1 (flotillin 1)
- FAM184A (family with sequence similarity 184 member A)
- ALDOB (aldolase, fructose-bisphosphate B)
- CSTPP1 (centriolar satellite-associated tubulin polyglutamylase complex regulator 1)
- NR0B1 (nuclear receptor subfamily 0 group B member 1)
- KNSTRN (kinetochore localized astrin (SPAG5) binding protein)
- RAC1 (Rac family small GTPase 1)
- TMEM63A (transmembrane protein 63A)
- SPOUT1 (SPOUT domain containing methyltransferase 1)
- BBS9 (Bardet-Biedl syndrome 9)
- CFAP53 (cilia and flagella associated protein 53)
- BBS2 (Bardet-Biedl syndrome 2)
- SPAG5 (sperm associated antigen 5)
- BBS5 (Bardet-Biedl syndrome 5)
- TNKS2 (tankyrase 2)
- CCDC14 (coiled-coil domain containing 14)
- KIRREL2 (kirre like nephrin family adhesion molecule 2)
- ALDOA (aldolase, fructose-bisphosphate A)
- FNIP2 (folliculin interacting protein 2)
- MCRS1 (microspherule protein 1)
- SPAG9 (sperm associated antigen 9)
- TEX9 (testis expressed 9)

GO term: centrosome
A structure comprised of a core structure (in most organisms, a pair of centrioles) and peripheral material from which a microtubule-based structure, such as a spindle apparatus, is organized. Centrosomes occur close to the nucleus during interphase in many eukaryotic cells, though in animal cells it changes continually during the cell-division cycle.
Identifier: GO:0005813
Parent terms: is a microtubule organizing center
Child terms with annotated genes: pericentriolar material (15); spindle pole centrosome (7); centriolar satellite (56)
